Factor: cad (caudal)
Species: Drosophila melanogaster
Database: ChIP-Atlas target genes
Method: ChIP-seq peaks within 1 kb of the transcription start site, averaged over public experiments; at most 1,000 genes are listed

Genes ranked by mean peak score (1000):
ORY, B-H2, Ste12DOR, dib, SNCF, CG14111, SoxN, CG4702, SdhAL, Atx-1, CG44838, CG3434, CG43131, tld, CG18540, geko, CG14926, jar, mas, Ptip, CG34224, CG13217, CG13216, fkh, CG2812,
pHCl-2, CG34109, CG12679, Ald1, lobo, CG13653, CG7884, CG13713, yin, CG2930, nullo, Dr, daw, ASPP, CG5194, CG15211, CG7691, Ir68a, GstE14, CG4679, SpdS, Rac2, Calr, btl, mael,
phu, CG16779, CG12420, Ama, Gnpnat, wntD, hbn, cpo, CG42232, Sik3, CheA84a, CG6424, CG46315, shn, Ac78C, Tim17b2, vg, Pepck1, CG45087, D2hgdh, CG18063, D19B, CG43293, gdl-ORF39, gdl,
Z600, CG7841, Pak3, tll, nsl1, zen2, E(spl)mbeta-HLH, dac, spg, Apc, bbg, CG4866, APC10, CG10898, H15, CG13428, CG13427, sick, phtm, Lapsyn, blot, cic, CG3216, Trpm, CG31206,
fand, CG6191, CG45088, CREG, ftz, sisA, Dscam1, CG14434, Hsp70Ba, CG14492, G6P, mute, Ufm1, egr, CG1324, kmr, Ptx1, CG15124, beta4GalNAcTA, mei-P26, Zpr1, CG44532, CG14960, retn, lilli,
CG12986, mib1, CG13711, Lrp4, CycD, wge, prage, nkd, THADA, Hers, Naa20A, MKP-4, CG11018, pcx, Der-1, CG34274, Nadk1a, CG2162, Dfd, Sema1b, SNF4Agamma, CG1273, mIF2, hydra, Nin,
ex, run, CG5888, rictor, Vav, Os-C, CD98hc, p47, Rga, Atu, Prip, Fnta, CG43725, CG8929, CG12096, Bap60, Cpr72Ec, Remo, SWIP, CG9915, sli, Mnn1, Clc, CG6951, CG17233,
goe, MAGE, Rbfox1, Abl, grh, Sfp93F, mus312, mrva, CG42307, milt, Klp98A, mnd, skd, ed, Cyt-c-p, GEFmeso, CG14427, veil, CG13921, Doc1, insv, Elba2, scny, CG14535, fln,
Nca, CG7646, CG2915, myo, NK7.1, CG13716, Sirup, CG7227, CycA, wake, Rsph1, Mgat3, CtsL1, Ent2, Trmt6, scro, CycT, seq, Kdm4B, CG17724, akirin, MBD-R2, TAF1B, Invadolysin, FoxL1,
CG42788, su(Hw), slim, Ttd14, Polr2I, GstD11, CG10035, Pss, Nubp2, Svil, uif, BNIP3, CG31253, CG31131, Usp10, Sxl, Stat92E, MFS16, apt, CG12682, CG4849, mRpL53, CG33155, AGO1, scrib,
Cpr49Ac, CG15020, Pak, zfh2, sstn, Plp, GlyRS, wapl, Dhc62B, jigr1, CG30338, CG1902, Pp1alpha-96A, CG9775, Ac3, Abd-B, isoQC, tsg, gd, mfrn, mRpL13, Gp93, CG10602, nrm, Dscam4,
firl, upd2, how, vri, Lim1, mirr, CG6726, CG17110, pyd, pdm2, Sap-r, CG15696, Neu2, mRpL37, Rbp1, vsg, SH3PX1, ey, larp, Optix, Sry-alpha, tex, pcs, mthl14, E(bx),
sll, hng2, CG9839, Pdk1, pnt, Ask1, Dyrk3, Cadps, alpha-Est5, CG15118, CG15111, unc-13, MED8, CG34345, bin3, E(spl)m4-BFM, spri, CG34433, ry, InR, CG5107, Jhbp2, Tsp86D, SelR, Pdrg1,
Pal1, glec, CG3376, tal-AA, tal-3A, tal-2A, tal-1A, CAH3, lbe, CG11357, CG14411, CG14408, bnk, SIDL, CG12241, Gug, CG6983, ph-p, velo, Sbds, Lrch, CLIP-190, toc, zen, Pgk,
Psc, CG15625, Set8, Taf4, CG4611, CG30015, CG10674, hid, CngA, CG13917, CG8312, chb, baz, CG43618, CG43061, D19A, CG7386, Rgk1, CG11961, ss, ato, Su(H), CIAPIN1, Acyp, sim,
mam, so, esg, CG8861, Clamp, CG14506, CG8773, CG42724, CG10286, sina, form3, Cpr65Ec, Nup93-1, Clic, stc, CG10600, CG43184, CG11050, sro, Picot, CG7692, mRRF2, CG31156, wb, Trf2,
yellow-e3, term, PHDP, Bin1, Hrb87F, B52, CG8960, Pcif1, amos, Rab2, Mob4, snRNP-U1-70K, lace, CG14694, CG13674, CG14478, ecd, CG13806, Ubr1, Tmem63, uno, Vps29, Tfb4, twi, MCPH1,
CG32816, Rab26, Pc, NELF-B, Ir87a, CG12155, Jheh2, Gprk1, CG33483, hemo, Rtnl1, CG43210, Vps28, CG32037, ema, mRpL18, Taz, CG33253, simj, CG7987, CG44094, nvy, Dyrk2, NetA, CG6576,
mid, pnr, CG34432, CG43191, 128up, Tab2, CG30047, CG9003, CG34228, CG10171, Zip71B, Lime, peo, vrs, cg, kay, ck, CG33679, kuk, CG5171, beta-PheRS, CG7271, pita, Dcp-1, lov,
Cox11, CG4570, AP-1gamma, unk, Fbl6, gsb-n, GlcT, CG2921, MFS12, dunk, alph, Akt, scat, FucTB, CG32112, CG7251, Camta, kel, Nf-YB, CG10462, VhaM9.7-d, drm, tty, fliI, Aldh-III,
CG33116, nero, CG1910, exex, Mad, klar, CG14937, Antp, unc-5, brm, His4:CG33909, His4:CG33905, His4:CG33903, His4:CG33901, His4:CG33889, His4:CG33887, His4:CG33885, His4:CG33883, His4:CG31611, His3:CG33866, His3:CG33863, His3:CG33860, His3:CG33857, His3:CG33854, His3:CG33851,
His3:CG33848, His3:CG33845, His3:CG33842, His3:CG33839, His3:CG33836, His3:CG33833, His3:CG33830, His3:CG33827, His3:CG33824, His3:CG33821, His3:CG33818, His3:CG33815, His3:CG33812, His3:CG33809, His3:CG33806, His3:CG33803, His3:CG31613, His2B:CG33904, His2B:CG33898, His2B:CG33896, His2B:CG33894, His2B:CG33892, His2B:CG33890, His2B:CG33868, Arl1,
Pof, Mhcl, CG4806, CG33228, dlp, RecQ5, Nuak, BobA, Ten-m, ewg, CG4282, CG30096, Elba1, Vha16-1, MESR3, IFT46, GCS2beta, CG5131, Pino, Pop2, Cyp4g1, CG6928, CG3529, hyx, Fer3,
siz, Scr, sano, Grip75, CG12581, btsz, Raf, CG2924, JTBR, CG42676, CG32280, Asciz, Fbxl7, Rop, Ras64B, CG16813, CG16786, elav, cass, Rtf1, Pdss2, CG18269, CG14014, ova, eEF1delta,
CG5273, CG14561, Ptr, CG10098, Alh, zf30C, Pex19, CG4053, CG31266, hfp, Psa, CG34198, CG2617, CG15127, babos, Mabi, brwl, psq, Sema2a, CG12054, tou, CG7120, CG43711, salm, l(2)34Fd,
RpS2, Rab14, OdsH, Adar, homer, Zwilch, CG1542, CG11122, Ubi-p5E, Prosap, Egfr, ro, Usp14, T48, FAM21, CG4972, CG45545, CG11180, tio, Ptp99A, Slu7, Pkc98E, CG15876, grn, vers,
CG4174, CG13380, danr, corto, bard, lola, CG6966, Smurf, CG30105, MED26, FBXO11, wap, Usp2, kek4, RpL18A, MESR4, unc-4, Mtpbeta, CG6362, Gp150, dpp, Mdr49, CG15382, Vamp7, Sting,
Rlb1, Ras85D, CG16815, CG13712, Cyfip, Fkbp39, crim, PhKgamma, Csp, CG8119, CG18870, CG11523, Kr, raptor, jvl, eff, Nep1, Cyp1, slp2, Rm62, BomT1, CG2201, msl-1, Cnot4, Cat,
CG15233, CG10336, RyR, Phf7, nAChRbeta3, dsb, Spp, RpL13, Hml, Dref, numb, dally, Rift, apolpp, Zyx, Con, tun, Ccdc85, CG8249, vimar, CG30156, CG17002, CG17249, Bro, RpS10b,
CG13096, slam, Bicra, px, FRG1, CG12769, CG11362, spir, Tmhs, CAH7, Aprt, pros, CG31710, crb, CG5715, spi, Vsx1, CG6073, CG34130, CG2765, CG3386, miple1, CG34263, sturkopf, Herc4,
Syx17, Ars2, tutl, HGTX, CG4565, CG34409, pod1, Cdc27, C3G, Snx27, SmD1, Ptp69D, CG33791, CG18170, CG12104, hry, Sar1, drpr, beat-Ia, Trf, Su(z)2, MED20, l(3)04053, alpha-Man-IIb, CG7369,
CG42340, CG3918, trh, CG10565, chn, c11.1, CG9992, CG31809, eRF1, Uba1, Rbbp5, CG17544, scyl, PAN3, Hr39, CG31626, Rad23, sm, rib, eIF2A, trx, cad, CG31957, CG16758, BEAF-32,
SLIRP2, Mkk4, ckn, shps, mip40, CG43736, CG31275, trio, CycE, CG9205, trn, Pdfr, toy, hth, OXA1L, agt, CG43195, CG42690, E2f1, CG32264, hkb, CG14609, gprs, eIF3f2, coro,
Galphao, CG12895, Alk, 5-HT2A, CG42346, CG15153, PRL-1, EndoGI, Prx6c, CaMKII, papi, CG14762, CG31729, udd, Cul4, lili, fy, emb, Hou, CG34150, esn, eIF3a, NTPase, CG1074, tmod,
Rme-8, CG8654, tsh, dgo, abd-A, Prosbeta5, Mical, CG3909, KP78b, KP78a, sky, CG9175, SKIP, Art2, vir, Ice1, eIF3j, Nnf1a, HnRNP-K, Nepl7, Ptp61F, ScpX, CG17597, CG10804, CG10802,
dpn, Nup188, CG13148, sbr, Vsx2, Pgant5, NiPp1, CG6805, CG5828, Pgls, CkIIbeta, smash, dome, X11L, Ubqn, Skp2, CG1103, stg, sbb, Tollo, Rad60, EloA, CG45544, CG11655, Vha55,
Snx3, CdGAPr, CG5902, CG13603, CG10466, ktub, ScsbetaA, Pfrx, Dpit47, Adf1, nudC, Pka-C3, Khc-73, GXIVsPLA2, CtBP, CG8031, PIG-C, GlcAT-S, Dpm2, CG2145, CG12016, lectin-28C, Set2, CG1998, Atox1,
pgc, T3dh, CG34208, CG34353, ced-6, Ucp4A, CG8142, hppy, Sod3, Ppa, Nup50, Asap, Topors, SteXh:CG42398, RpL30, CG7724, CG15107, ubl, ohgt, koi, Socs16D, Hdc, CG15237, CG12811, hrm,
Imp, CG9168, CG1344, link, capt, Tango14, wkd, onecut, bma, Uck, CG34290, CG9288, CG42375, rod, pygo, pbl, nwk, Taf3, Use1, Cyp310a1, CG33941, Blimp-1, LSm3, CG6567, CG4511,
CG33108, zyd, Spec2, RpL13A, Dph4, Tdg, Pur-alpha, CG9577, CG4332, CG4318, sprt, sdt, Ssdp, CG7985, mRpL11, HtrA2, r2d2, Herp, CG3894, CG12848, CG12605, c(2)M, Top2, GMF, CG43102
